# beta-Cell Death in Diabetes Mellitus Type 2

Organism: Homo sapiens
Source: Enrichr library Elsevier Pathway Collection
Set type: genes taking part in a curated pathway
Resource: http://www.transgene.ru/disease-pathways/

Genes (12):
BAD, ABCC8, MAFA, INS, MAPK8, CYCS, KCNJ11, NEUROD1, IAPP, MCU, SLC2A2, PDX1
